Perinucleolar compartment
Homo sapiens, Enrichr library Jensen COMPARTMENTS

Set type: proteins located in a subcellular compartment
Resource: http://compartments.jensenlab.org/

Genes (55):
- AEN (apoptosis enhancing nuclease)
- APEH (acylaminoacyl-peptide hydrolase)
- APOBEC1 (apolipoprotein B mRNA editing enzyme catalytic subunit 1)
- BAG4 (BAG cochaperone 4)
- CAPRIN1 (cell cycle associated protein 1)
- CBX1 (chromobox 1)
- CDK13 (cyclin dependent kinase 13)
- CDKN1A (cyclin dependent kinase inhibitor 1A)
- CDKN2A (cyclin dependent kinase inhibitor 2A)
- CDKN2AIP (CDKN2A interacting protein)
- CELF1 (CUGBP Elav-like family member 1)
- COIL (coilin)
- CUL3 (cullin 3)
- DAZ1 (deleted in azoospermia 1)
- DAZL (deleted in azoospermia like)
- DDX11 (DEAD/H-box helicase 11)
- DHX9 (DExH-box helicase 9)
- EGFLAM (EGF like, fibronectin type III and laminin G domains)
- EHMT2 (euchromatic histone lysine methyltransferase 2)
- EIF4B (eukaryotic translation initiation factor 4B)
- EIF6 (eukaryotic translation initiation factor 6)
- ERCC5 (ERCC excision repair 5, endonuclease)
- H2AX (H2A.X variant histone)
- HNRNPL (heterogeneous nuclear ribonucleoprotein L)
- ITGA2 (integrin subunit alpha 2)
- ITGB4 (integrin subunit beta 4)
- KCNQ1 (potassium voltage-gated channel subfamily Q member 1)
- KCNQ1OT1 (KCNQ1 opposite strand/antisense transcript 1)
- KHDRBS1 (KH RNA binding domain containing, signal transduction associated 1)
- KHDRBS3 (KH RNA binding domain containing, signal transduction associated 3)
- KHSRP (KH-type splicing regulatory protein)
- NAT2 (N-acetyltransferase 2)
- NEAT1 (nuclear paraspeckle assembly transcript 1)
- NOLC1 (nucleolar and coiled-body phosphoprotein 1)
- NONO (non-POU domain containing octamer binding)
- NUCLEOLIN (nucleolin multifunctional protein)
- POLI (DNA polymerase iota)
- PTBP1 (polypyrimidine tract binding protein 1)
- RABL6 (RAB, member RAS oncogene family like 6)
- RAVER1 (ribonucleoprotein, PTB binding 1)
- RAVER2 (ribonucleoprotein, PTB binding 2)
- RBMX (RNA binding motif protein X-linked)
- RBMY1A1 (RNA binding motif protein Y-linked family 1 member A1)
- RPL7 (ribosomal protein L7)
- RPP21 (ribonuclease P subunit p21)
- RPS27A (ribosomal protein S27a)
- RPS6 (ribosomal protein S6)
- SAFB (scaffold attachment factor B)
- SMARCA5 (SNF2 related chromatin remodeling ATPase 5)
- SOX9 (SRY-box transcription factor 9)
- SRSF4 (serine and arginine rich splicing factor 4)
- SUV39H1 (SUV39H1 histone lysine methyltransferase)
- TARDBP (TAR DNA binding protein)
- TBP (TATA-box binding protein)
- TPR (translocated promoter region, nuclear basket protein)
